Set: SREBF1
Species: Homo sapiens
Database: Harmonizome dataset ChEA Transcription Factor Targets
Description: sterol regulatory element binding transcription factor 1. This gene encodes a transcription factor that binds to the sterol regulatory element-1 (SRE1), which is a decamer flanking the low density lipoprotein receptor gene and some genes involved in sterol biosynthesis. The protein is synthesized as a precursor that is attached to the nuclear membrane and endoplasmic reticulum. Following cleavage, the mature protein translocates to the nucleus and activates transcription by binding to the SRE1. Sterols inhibit the cleavage of the precursor, and the mature nuclear form is rapidly catabolized, thereby reducing transcription. The protein is a member of the basic helix-loop-helix-leucine zipper (bHLH-Zip) transcription factor family. This gene is located within the Smith-Magenis syndrome region on chromosome 17. Two transcript variants encoding different isoforms have been found for this gene. [provided by RefSeq, Jul 2008] (NCBI Entrez Gene Database, 6720)
Link: http://www.ncbi.nlm.nih.gov/gene/6720
Set type: transcription factor
Association: target gene-transcription factor associations from low-throughput or high-throughput transcription factor functional studies
Measurement: association by data aggregation

Genes (706):
IFT74, ALKBH8, FBXL19, ZZZ3, GABARAP, HSPB3, TNFAIP1, FHIT, AKR1B1, CLEC11A, BPNT1, MBNL2, BCL6, SNAP23, WDPCP, PLEC, LRPPRC, ABHD11, BOK, QRICH1, MCMBP, TMTC3, DZANK1, HPSE, CILP,
VMAC, DECR2, RORA, TOM1L2, ATG2A, NAIF1, CEBPA, CENPT, NTSR2, RGS16, FOXO3, ATP6V1D, IRAK3, SPECC1, STX4, BTF3L4, STRADB, CSNK2B, TCN2, PPA1, EPAS1, PEX2, TAF13, KIF13A, HARBI1,
QSOX1, SDCCAG8, TBC1D10C, GRM7, RALYL, SEZ6, STK25, BZW1, SLIT3, LACTB2, MAD1L1, DYNC2I1, NTF3, LAMP1, TMEM88, TRAK2, LMLN, COQ2, MYZAP, ZNF565, DAPK2, APBB1IP, SYT3, FNTB, CSTB,
CAPG, TMTC1, KBTBD12, SNX3, KLRG1, KCNA5, HSD17B2, DDAH1, ENY2, ESR1, CLP1, PSKH1, C1orf216, MRPS16, ZNF575, PLIN2, AGAP1, TYRP1, CNIH4, FAU, NDUFA7, NAA38, RPP40, INKA2, BRICD5,
ERH, WNT4, RND1, TIMM13, SULF1, TIMM21, RAB1B, GUCY1A1, MAPKAPK5, NUDCD1, SOCS3, TECTB, DCPH1, PANK4, HTR5A, NRN1L, STARD13, KIF17, CLPX, LARS2, KIF21B, GGT7, KIF3B, IFT20, ARHGEF7,
ALDH2, XRCC1, ERCC2, PURB, PDP2, SNX18, ARID3A, NAT8B, ERI1, LRRK1, MSRA, NETO1, LNX2, GREM2, TRH, R3HCC1L, MXI1, PAX1, RNF207, BYSL, PRKCZ, CALCOCO1, CTNNBIP1, SUGP1, GPR85,
MED20, TMEM39A, SREBF1, EHBP1, PRH1, ZNF341, ZNF18, SMAD5, IMPACT, RPL7A, HERPUD2, MYSM1, NCBP2, ANGEL1, STAU2, DNAJC9, POGLUT1, SHISA2, PRDX2, PPP1R3A, LRRC9, RUNDC1, FOXA3, MKLN1, MREG,
TNFRSF1B, TMEM147, ZDHHC5, CA5A, RTRAF, ACSS2, SF3B2, OSBPL11, SRD5A1, SUSD6, NDUFA5, PAFAH2, ZFAND2A, MRPS28, UTP14C, GSDMA, CDK5, FGFR3, SLC3A2, SRSF5, PDCD4, PRCC, NUP153, LENG8, DDX20,
SAR1A, ESYT2, SPDL1, RBM6, CTDP1, PIM1, RPL22, RPS15, POLR2M, FAM168A, PTGES2, TBC1D2, CUL4A, ABCC6, MTTP, MKNK2, RANGAP1, NTRK2, TGFBI, DFFA, POLE3, TTYH1, SCARB1, TMEM129, RPL18,
TAB2, CCDC59, ADAM30, EPRS1, SEC61A1, PCOLCE2, GALNT15, LMNB2, ZNF462, PRP4K, SIRT5, STX7, PUF60, RPS6KA1, LZIC, FMN2, MED22, NUDT13, RPS28, GNG12, ERVFRD-1, LRRN1, NOTUM, MAP2K4, COMMD9,
SEL1L, CSGALNACT2, IRF2BPL, EDEM1, FASN, OSBPL1A, SMYD1, MAX, GRK4, CADM1, MTOR, PECAM1, GRINA, PGLYRP2, POFUT1, PODXL, TXNDC12, TUFT1, MAT2A, MAN1B1, SMDT1, AMBRA1, TSPYL1, NRTN, GFOD1,
ODAD1, UBQLN4, PNPT1, WNT8B, FMO5, ABCC2, AP2M1, ERN1, HMX2, ACLY, SCPEP1, MRPL14, SCYL1, KRCC1, PTCH2, FGD2, LSM5, TLL2, C11orf68, SMARCAL1, AS3MT, VPS72, HINT3, RRP1, ZNF260,
IRF2, GNG2, TRIM9, STAU1, DDX27, NUP54, TCF15, RNF38, PABPC4, UBC, PLEKHG2, BANP, ATF3, TMEM134, ANKRD28, DMRTC2, CSNK2A1, QARS, SNX1, RC3H1, ZNF106, PES1, POU6F1, PPP4R3B, KLF3,
CYP4F22, TOR2A, UST, MAD2L1BP, INSIG1, CLDN12, KCNK6, OSCP1, LSM10, EPS15, MRM2, FLAD1, DNM1L, SEZ6L2, ASPSCR1, PSMD3, ARIH1, FAM20B, TFPT, PPP1R13L, LAMTOR2, GAPDHS, UACA, GNPNAT1, TMEM17,
EEIG1, ARFGAP2, TRMT10B, MRPL49, FXYD4, RTP1, DHX37, RPS6KB2, HOXC13, ASB15, TEX2, RBSN, ZNF704, POLRMT, PIGZ, BTRC, CFAP69, CYP51A1, RNASEH2A, C8orf34, C1orf54, RNF4, KLC2, RIN2, CCT8,
LETM1, WDR18, CACNA2D2, DVL3, ERRFI1, TMEM131, COIL, CCDC57, SPPL2A, NDC1, NUP93, NRAP, IFIT2, BCL2L11, LRP1B, CASKIN1, KCNK5, C9orf43, SKP2, BORCS7, MMACHC, SPHK2, ARHGEF12, PHETA2, HCFC1R1,
NOP14, UNG, GAL3ST3, EIF3E, GRIN1, SNRPA1, MTIF3, DLG2, LPP, KAT14, PPP1R15A, C1orf159, RPL36, HDGF, MDH1, MON1A, RMND1, TRMT2A, ZBTB7C, HEY1, EIF2S1, RAP2A, GAD2, FN1, CDC50A,
ALDOB, CENPO, ZBTB21, ITPR1, PPP2R5B, RAPGEF4, PTPRG, CCDC90B, PHB1, TFCP2L1, ABHD17A, LIPI, RNF115, BUB1B, MRPS35, MOGAT1, SERPINC1, SKI, BLOC1S4, SEC23IP, APH1A, SNRPC, REP15, CEBPG, MALT1,
CDH20, TNFSF11, CDIPT, CSNK1A1, GPAM, RAD23B, ALDH18A1, LRRC4B, PDK1, MFN2, BUD13, LEO1, USP9Y, EMC2, XKR9, JOSD2, PSMB2, BHLHE40, SIRT6, PRPF31, B4GALT1, DYNC1I2, DDOST, TPR, STX1B,
ERF, COX18, IPO5, AACS, TOMM20, ZNF436, NCLN, DDX49, PTPRD, ADCY1, DSE, RNF186, KPNA2, FBXL9P, ST6GAL1, MYO1G, RTN4, LIPA, CDCA3, ATP6V1E2, PAQR9, THAP11, FBXO4, GABRD, CLCN3,
NFKBIB, ZBTB40, TM9SF3, SDR42E1, MTFR1, PHF12, PAG1, NDUFB2, POLR1G, PPM1B, HSPA13, UBXN1, NVL, INAVA, KBTBD2, PGC, PUS10, CHD9, TOR3A, PNRC1, PPID, CRTAC1, PIP5K1A, USP5, NEDD4L,
WDR74, SLC25A37, GRM4, DYNC1H1, SLC35B3, FUT8, TMEM158, DRAP1, ARMC1, HEYL, LBX1, WDR27, CATSPERG, ZBTB7B, TM2D3, HUS1B, DAZAP2, EFNA1, ANAPC1, EIF2B4, BRI3BP, LPIN1, SLC25A25, NSUN2, JUN,
RBL2, RAB39B, WNT10B, TOR1AIP1, MAPK6, CCDC177, RNGTT, PLXND1, FGF22, THRSP, ARHGEF37, ADCK2, TFEB, TPT1, GNG4, ROBO2, ANKRD17, RBMY1A1, GADD45A, SCD, TMBIM4, GSS, CIAO2A, PPP6C, RAMP1,
RTN1, LRRN4CL, UBE2F, PRKAB2, GNE, CAPN15, LCTL, PGAP4, NOTCH2, ASPDH, ZFP36, FERMT2, ACACB, FRMD8, CASP7, RGS8, HOMER3, CTIF, C6orf120, SH3BP4, CLDN3, ZFYVE28, APOE, TCEA3, SCARB2,
RDH10, RSPH6A, COPE, BUB3, UNK, BMF, CNGA3, UBE2V1, CILK1, ZNF566, LHX9, S1PR4, PHF23, TAAR9, TRMT10A, AIP, YIF1B, YPEL4, ANKRD24, RPS19, UBR2, NDST1, ATP5MC3, GRIK4, FBXL22,
BCL10, GPHN, GJA10, SHOC2, M6PR, B3GALNT2, YIPF1, SH2D3C, ACKR2, SLC4A2, SNX17, ADAM23, PXDC1, SUMF1, FOXN4, PHKG2, H3-3B, VAV2, DTD2, PACSIN3, SLC45A1, CHMP4B, NFATC1, PLEKHB1, SMU1,
GTPBP2, LYRM4, DYNLT4, THOC6, ZNF729, NGFR, SCRIB, LEP, CDH16, SLC35B4, RPS27A, AGTPBP1, SAMSN1, RANBP1, NAT8, TMEM115, PLOD1, TMEM208, FLRT2, AZI2, R3HDM1, SLC25A30, PYGL, PLS3, TMEM202,
BCL2, CASP3, FGD4, GPER1, EXTL1, TMCO4, HEATR5A, GSK3A, PEDS1, TMEM167B, NCOR2, RBMS3, PRR14, PEX14, LEMD2, AKAP10, RNF152, TNNT1, NEK7, SMAD6, MAU2, RBM28, LMBRD2, TBC1D1, NCOA1,
SERPINA5, KCTD14, NENF, CUTC, IGFBP1, AFG1L
